# autosomal recessive limb-girdle muscular dystrophy type 2C

Organism: Homo sapiens
Source: GenCC gene-disease validity submissions

Genes (1):
- SGCG (sarcoglycan gamma): definitive (autosomal recessive, Ambry Genetics); strong (autosomal recessive, Labcorp Genetics (formerly Invitae)) PMID:9032047 PMID:18285821; definitive (autosomal recessive, Myriad Women's Health); supportive (autosomal recessive, Orphanet) PMID:20301582; 1 more

Identifier: MONDO:0009677
